Organism: Homo sapiens
Source: DSigDB
Evidence: approved drug, PubChem bioassay activity

Targets (15):
- ADRA1A (adrenoceptor alpha 1A)
- ADRA1B (adrenoceptor alpha 1B)
- ADRA1D (adrenoceptor alpha 1D)
- BARD1 (BRCA1 associated RING domain 1)
- BRCA1 (BRCA1 DNA repair associated)
- CYP3A4 (cytochrome P450 family 3 subfamily A member 4): Potency 12.5893 uM
- GMNN (geminin DNA replication inhibitor): Potency 3.6626 uM; Potency 4.1095 uM; Potency 15.8489 uM
- IL1B (interleukin 1 beta)
- MCL1 (MCL1 apoptosis regulator, BCL2 family member)
- MDM2 (MDM2 proto-oncogene)
- MDM4 (MDM4 regulator of p53)
- POLK (DNA polymerase kappa): Potency 100.0 uM
- RAD54L (RAD54 like): AC50_uM 56.63 uM
- SLC5A7 (solute carrier family 5 member 7)
- TDP1 (tyrosyl-DNA phosphodiesterase 1): Potency 14.581 uM; Potency 16.3601 uM

Compound: Prazosin hydrochloride
